Organism: Homo sapiens
Source: miEAA, NPInter mature

microRNAs (46):
hsa-miR-301b-3p hsa-miR-519d-3p hsa-miR-551b-5p hsa-miR-302e hsa-miR-19b-1-5p hsa-miR-324-3p hsa-miR-93-3p hsa-miR-543 hsa-miR-6835-3p hsa-miR-520e-3p hsa-miR-520b-3p hsa-miR-378c hsa-miR-130b-3p hsa-miR-219a-5p hsa-miR-140-3p hsa-miR-301a-3p hsa-miR-1224-3p hsa-miR-218-2-3p hsa-miR-302b-3p hsa-miR-589-3p hsa-miR-4735-5p hsa-miR-302d-3p hsa-miR-526b-3p hsa-miR-302a-3p hsa-miR-490-3p
hsa-miR-520d-5p hsa-miR-454-3p hsa-miR-130a-3p hsa-miR-106b-3p hsa-miR-335-3p hsa-miR-520c-3p hsa-miR-520a-5p hsa-miR-376a-3p hsa-miR-3666 hsa-miR-218-1-3p hsa-miR-106a-3p hsa-miR-372-3p hsa-miR-373-3p hsa-miR-382-5p hsa-miR-409-5p hsa-miR-551a hsa-miR-20b-3p hsa-miR-202-3p hsa-miR-4295 hsa-miR-376b-3p hsa-miR-1289

microRNA set: RSPRY1
